Organism: Xenopus laevis
Source: Alliance of Genome Resources disease annotations
Evidence codes: IEA electronic annotation

Associated genes (2):
- tmem132e.L (transmembrane protein 132E L homeolog): implicated via orthology, IEA based on TMEM132E (Hsa)
- tmem132e.S (transmembrane protein 132E S homeolog): implicated via orthology, IEA based on TMEM132E (Hsa)

Disease: autosomal recessive nonsyndromic deafness 99
An autosomal recessive nonsyndromic deafness characterized by prelingual, severe to profound sensorineural hearing loss without vestibular dysfunction that has material basis in homozygous or compound heterozygous mutation in the TMEM132E gene on chromosome 17q12.
Identifier: DOID:0111634
Synonyms: autosomal recessive deafness 99; DFNB99; HEARING LOSS, AUTOSOMAL RECESSIVE 99
Parent terms: is a autosomal recessive nonsyndromic deafness
